# laminin-523 trimer

Organism: Mus musculus
Source: Gene Ontology annotations
Aspect: cellular component
Evidence codes: IEA electronic annotation; TAS traceable author statement

A laminin complex composed of alpha5, beta2 and gamma3 polypeptide chains.

Genes annotated directly (3):
- Lama5 (laminin, alpha 5): part of, TAS PMID:21421915; IEA
- Lamb2 (laminin, beta 2): part of, TAS PMID:21421915; IEA
- Lamc3 (laminin gamma 3): part of, TAS PMID:21421915; IEA

Identifier: GO:1990340
Synonyms: laminin-15 complex; laminin-523
Parent terms: is a laminin trimer
